Ras protein signal transduction (GO:0007265)
Saccharomyces cerevisiae, YeastEnrichr library GO Biological Process 2018

Set type: genes annotated to a Gene Ontology biological process

Genes (40):
- YPT10 (Rab family GTPase YPT10)
- STE20 (mitogen-activated protein kinase kinase kinase kinase STE20)
- YPT31 (Rab family GTPase YPT31)
- YPT7 (Rab family GTPase YPT7)
- BOI2 (Boi2p)
- YPT6 (Rab family GTPase YPT6)
- RHO1 (Rho family GTPase RHO1)
- SKM1 (putative serine/threonine protein kinase SKM1)
- RHO2 (Rho family GTPase RHO2)
- YPT52 (Rab family GTPase YPT52)
- WSC2 (Wsc2p)
- BMH2 (14-3-3 family protein BMH2)
- YHR022C (uncharacterized protein)
- YPT1 (Rab family GTPase YPT1)
- RPI1 (Rpi1p)
- YPT11 (Rab family GTPase YPT11)
- VPS21 (Rab family GTPase VPS21)
- RHO3 (Rho family GTPase RHO3)
- CDC42 (Rho family GTPase CDC42)
- CYR1 (adenylate cyclase)
- BEM4 (Bem4p)
- CDC25 (Ras family guanine nucleotide exchange factor CDC25)
- TPK3 (cAMP-dependent protein kinase catalytic subunit TPK3)
- TEM1 (Ras family GTPase TEM1)
- RHO4 (Rho family GTPase RHO4)
- YPT53 (Rab family GTPase YPT53)
- BMH1 (14-3-3 family protein BMH1)
- EXO70 (GTP-Rho binding exocyst subunit EXO70)
- TPK2 (cAMP-dependent protein kinase catalytic subunit TPK2)
- ERI1 (Eri1p)
- TPK1 (cAMP-dependent protein kinase catalytic subunit TPK1)
- SLG1 (Slg1p)
- CLA4 (serine/threonine protein kinase CLA4)
- YPT32 (Rab family GTPase YPT32)
- RHO5 (Rho family GTPase RHO5)
- SEC4 (Rab family GTPase SEC4)
- WSC3 (Wsc3p)
- SRV2 (adenylate cyclase-binding protein)
- RDI1 (Rdi1p)
- GEM1 (ERMES complex Ca(2+)-binding regulatory GTPase GEM1)
